# fatty acid elongation

Organism: Schizosaccharomyces pombe
Source: Gene Ontology annotations
Aspect: biological process
Evidence codes: IBA biological aspect of ancestor; IEA electronic annotation; NAS non-traceable author statement

The elongation of a fatty acid chain by the sequential addition of two-carbon units.

Genes annotated directly (3):
- tsc13 (enoyl reductase): involved in, NAS
- phs1 (phosphoprotein phosphatase Phs1): involved in, IBA
- ifa38 (ketoreductase): involved in, IEA; IBA

Further genes annotated to more specific terms (2):
- elo1 (fatty acid elongase Elo1)
- elo2 (fatty acid elongase Elo2)

Identifier: GO:0030497
Parent terms: is a fatty acid biosynthetic process
Child terms with annotated genes: fatty acid elongation, saturated fatty acid (2); fatty acid elongation, unsaturated fatty acid (2)
